Organism: Homo sapiens
Source: Enrichr library SubCell BarCode
Set type: proteins located in a subcellular compartment
Resource: http://www.subcellbarcode.org/

Genes (451):
CAMLG, RAB5IF, OSTC, P2RY6, TAPT1, ADGRF1, TACSTD2, TMEM79, MPZL3, ALG1, EREG, TMEM222, FADS2, APH1A, HACD3, STT3B, RAB27B, PTPN1, VMP1, SSR4, RINT1, HACL2, TMEM230, RNF139, TMT1A,
ARL6IP5, LMBR1, TMEM260, MRPL17, ALG11, MACO1, TMTC4, NCSTN, SPRY2, TXNDC15, SUCO, GLIPR2, IKBIP, CLEC7A, ABHD15, CNEP1R1, USE1, SGPL1, CERK, DPY19L4, RAB27A, SPTLC3, EBP, TMEM161B, AGPAT4,
PLAUR, XK, IL6ST, CRELD1, CNST, DNAJC5, SRPRB, CLPTM1L, RHOB, ITGB8, HACD2, JAG2, ABHD12, METTL9, CYP2S1, TMEM120A, LTBR, TMC6, SCNN1A, HLA-A, PLXNA1, ALDH3A2, KDSR, POR, SQLE,
LPAR1, PTDSS2, TMBIM6, SPCS2, ADGRF4, ALG6, CHPT1, TMEM43, F2RL1, TLR6, ZDHHC6, TRAM2, SGPP1, GPR87, CCDC47, SREBF2, PIGN, DHCR24, VKORC1L1, GGCX, CYP4F11, RPN2, TMEM41B, GRAMD4, MMGT1,
MBLAC2, LPCAT4, PET100, TMEM67, TAP1, PIGB, JAGN1, RAB24, CDC42SE2, UGT1A6, ERLEC1, TMPRSS11E, ABCA12, ERLIN2, TLCD2, CLPTM1, UFSP2, SYT7, CLCC1, ERMP1, CYSRT1, HMOX2, ELMOD2, PCYOX1L, RAB8B,
ATP6AP1, SACK1F, HLA-E, C2CD4A, NCEH1, NETO2, ANKRD22, CGRRF1, LNPK, SPNS2, VEZT, SEC61A1, NFE2L1, FKBP8, ATP13A3, PCDHB5, ARV1, DPY19L3, TMEM39B, PKD2, MRPL32, TMEM208, RAB15, BCL2L11, ZDHHC20,
CLDN9, MIA3, HERPUD1, PIGP, FAF2, NOMO1, RAP2B, KIAA0040, DPY19L1, LPCAT1, MTERF1, MBOAT7, POMK, RAB10, EPHX1, ARLN, RAP1A, TMEM245, ODR4, SMPD2, GABRP, CSPG5, CNTN1, SERINC5, GPAT4,
WLS, PCDHB2, LPGAT1, RAB3D, SPCS3, ALG3, EI24, FA2H, TMPRSS4, FZD5, AGPAT2, ALG2, CERS6, ATP11C, DOLPP1, PUSL1, CIB1, FAM241A, SMIM14, DNAJB12, CLMB, RNF170, TMTC3, BNIP1, CYP20A1,
FOLR1, UBXN4, PARP16, MRPL43, SLC39A7, CYP51A1, BSCL2, ITPR2, CCDC167, MXRA7, MOSPD2, CKAP4, DERL2, TNFRSF10B, TSPAN14, TMX3, ABHD6, TYW1, CYP39A1, SUSD2, HGH1, ACBD4, HLA-B, FAAH2, TMEM41A,
STT3A, TMEM25, DHRS9, ATP2A2, IL4R, CEPT1, SLC37A4, ITPR3, CANX, THEM6, USP33, TMEM120B, CYB5B, SLC66A2, DEGS1, EPHX4, GJB4, DNAJB14, MSMO1, CYP7B1, NALCN, IFNAR1, SLC27A2, TRAM1, SPTLC2,
DHRS3, FITM2, BCAP31, DNAJC16, ALG5, TTC13, PIGA, DOLK, EMC4, TGFA, KRTCAP2, SYVN1, SLC23A2, PIGC, PORCN, STX18, GDE1, AIG1, RAB35, TMEM39A, SMIM19, SEC11C, LSG1, C18orf32, TMEM138,
ELOVL5, PCDHA3, EIF2AK3, CD82, CDS2, TMTC2, FNDC3B, ERN1, PGRMC2, ERLIN1, CLGN, UNC93B1, SLC2A3, ATP13A1, TMEM259, ANO10, CYP2J2, ARC, SLMAP, F3, TCTN3, ELOVL1, VAPA, SSR3, DNAJC1,
VAPB, TMEM50A, ADRA1B, ITGB5, TMEM128, SCD, LPCAT2, RNF5, PIGS, TMEM164, RAB20, KTN1, NCLN, ITGB6, TMPRSS13, CEACAM6, GPX8, ADIPOR2, HSD17B7, TMEM147, SRPRA, MARCHF8, LYPD3, TFB1M, IL27RA,
GPAT3, HM13, LACTB, SC5D, GDPD3, C6orf89, CAV1, TMEM156, INSIG2, PCDHA11, BRI3BP, CERS4, PCYOX1, ADAM15, ACSL3, DDRGK1, MFSD2A, PCDHGB4, FRMD5, NBAS, SELENOS, CDS1, TEX264, SLC33A1, ARL13B,
VMA22, TECR, BOK, ASPH, ADPGK, MRPL34, NSDHL, OS9, CSNK1G3, ATP7A, TNFRSF10A, MBOAT2, UBE2J1, GRAMD1A, NIPA1, STIM2, PCDHA5, WNT9A, CYP4F12, EMC3, ADAM9, BCAP29, EMC2, DHRS7, ATP11A,
MRPL35, ZMPSTE24, APOL6, TNFRSF1A, SOAT1, BMPR1A, GPC4, DDOST, NFXL1, SEC63, CDK5RAP3, SLC27A4, CCPG1, APMAP, PTDSS1, EXT2, SEC11A, PRXL2A, SCD5, TMEM97, TMEM38B, TOR1A, TM2D3, FNDC3A, NUS1,
PCDHA6, PEDS1, PIGV, CYP4F3, CYP1A1, FADS1, PEX10, ANO6, GJB5, TOR1AIP2, TMUB2, TMPPE, TRUB2, PON2, TMX2, CERS1, CKLF, FLOT1, MRPL36, TMEM40, PGAP1, PEX26, SEL1L, CACNA2D1, SEC61G,
RDH11, PRR11, RPN1, EMC10, SPCS1, PLXNA3, AGPAT3, UBE2G2, SAMD8, RAB29, UFL1, GOLGA7B, MLEC, RAB5C, STS, GDPD1, HLA-C, GNAZ, TTC17, LRAT, SSR1, RAB18, MUC15, UBE2J2, CYB5R3,
CDIPT

Set: H322 Secretory S2 30609389
